Set: KARPAS-299
Species: Homo sapiens
Database: Harmonizome dataset COSMIC Cell Line Gene CNV Profiles
Set type: cell line
Association: gene-cell line associations by copy number variation of gene across cell lines
Measurement: copy number variation by microarray

High copy number (104):
NTRK1 LOC100499489 ARMC3 CYCSP52 ETV3 CD5L SPAG6 COMMD3-BMI1 MIR765 PIP4K2A FCRL4 FCRL3 BMI1 FCRL5 ETV3L ZNF233 LRRC71 ARHGEF11 PEAR1 FCRL1 FCRL2 COMMD3 C10orf67 ZNF235 ZNF285
ZNF180 NEBL MSRB2 NEBL-AS1 ZNF229 PTF1A OTUD1 FLG FLG2 S100A10 S100A11 THEM4 TCHH TDRKH LINGO4 CELF3 RPTN TCHHL1 C2CD4D RIIAD1 OAZ3 RORC MRPL9 LOC100132111 THEM5
SNX27 HRNR C1orf54 APH1A TUFT1 ANP32E VPS45 CGN CA14 PLEKHO1 MIR554 LYSMD1 RFX5 PRPF3 SCNM1 SELENBP1 MRPS21 TIPE2 TNFAIP8L2-SCNM1 CERS2 PI4KB PIP5K1A SETDB1 POGZ CDC42SE1
VPS72 PSMD4 ZNF687 PSMB4 GABPB2 TMOD4 C1orf56 MLLT11 SEMA6C MINDY1 BNIPL PRUNE1 ANXA9 ARNT RPRD2 FALEC CTSS HORMAD1 ENSA ECM1 GOLPH3L TARS2 CTSK MIR4257 ADAMTSL4
MCL1 KIAA1217 MIR603 SNORA40

Low copy number (7):
RHD, TRA, TRGC2, TRAC, TRDC, TARP, CES1P1
